GO term: replication fork protection complex
Species: Sus scrofa
Database: Gene Ontology annotations
Description: A heterotrimeric replication-pausing complex conserved in eukaryotes and associated with the replication fork; the complex stabilizes stalled replication forks and is thought to be involved in coordinating leading- and lagging-strand synthesis and in replication checkpoint signaling. Required for maximal fork speed both in vivo and in vitro.
Identifier: GO:0031298
Synonyms: fork pausing complex; FPC
Parent terms: is a nuclear protein-containing complex; part of nuclear replication fork
Aspect: cellular component
Evidence codes: IBA biological aspect of ancestor; IEA electronic annotation

Genes annotated directly (2):
- TIMELESS (timeless circadian regulator): part of, IBA; IEA
- TIPIN (TIMELESS interacting protein): part of, IBA; IEA
